GO term: Noc2p-Noc3p complex
Species: Saccharomyces cerevisiae S288C
Database: Gene Ontology annotations
Description: A heterodimer associated with 66S preribosomes; predominantly nucleoplasmic, but also locates to the nucleolus; involved in ribosomal large subunit biogenesis.
Identifier: GO:0030691
Parent terms: is a Noc complex; part of preribosome, large subunit precursor
Aspect: cellular component
Evidence codes: IBA biological aspect of ancestor; IDA direct assay; IPI physical interaction

Genes annotated directly (2):
- NOC3 (Noc3p): part of, IDA PMID:11371346; IPI PMID:11371346
- NOC2 (mRNA-binding ribosome synthesis protein NOC2): part of, IDA PMID:11371346; IPI PMID:11371346; IBA
